GO term: gamma-glutamylaminecyclotransferase activity
Species: Homo sapiens
Database: Gene Ontology annotations
Description: Catalysis of the reaction: epsilon-(L-gamma-glutamyl)-L-lysine = L-lysine + 5-oxo-L-proline.
Identifier: GO:0061929
Parent terms: is a amidine-lyase activity
Aspect: molecular function
Evidence codes: IDA direct assay; IEA electronic annotation

Genes annotated directly (1):
- GGACT (gamma-glutamylamine cyclotransferase): enables, IDA PMID:20110353; IEA
